Organism: Homo sapiens
Source: singleCellBase
Tissue: NA

Markers, PMID 31348891 (38):
- AIF1 (allograft inflammatory factor 1)
- ASGR2 (asialoglycoprotein receptor 2)
- CAC2D3
- CD1B (CD1b molecule)
- CD1C (CD1c molecule)
- CD1E (CD1e molecule)
- CD207 (CD207 molecule)
- CD74 (CD74 molecule)
- CFP (complement factor properdin)
- CLEC10A (C-type lectin domain containing 10A)
- CLEC4F (C-type lectin domain family 4 member F)
- CLEC9A (C-type lectin domain containing 9A)
- CPVL (carboxypeptidase vitellogenic like)
- CST3 (cystatin C)
- ELAVL4 (ELAV like RNA binding protein 4)
- FCER1A (Fc epsilon receptor Ia)
- FLT3 (fms related receptor tyrosine kinase 3)
- HCAR2 (hydroxycarboxylic acid receptor 2)
- HCAR3 (hydroxycarboxylic acid receptor 3)
- HLA-DMA (major histocompatibility complex, class II, DM alpha)
- HLA-DMB (major histocompatibility complex, class II, DM beta)
- HLA-DPA1 (major histocompatibility complex, class II, DP alpha 1)
- HLA-DPB1 (major histocompatibility complex, class II, DP beta 1)
- HLA-DQA1 (major histocompatibility complex, class II, DQ alpha 1)
- HLA-DQB1 (major histocompatibility complex, class II, DQ beta 1)
- HLA-DQB2 (major histocompatibility complex, class II, DQ beta 2)
- HLA-DRA (major histocompatibility complex, class II, DR alpha)
- HLA-DRB1 (major histocompatibility complex, class II, DR beta 1)
- HLA-DRB5 (major histocompatibility complex, class II, DR beta 5)
- IL1B (interleukin 1 beta)
- LST1 (leukocyte specific transcript 1)
- LYZ (lysozyme)
- MNDA (myeloid cell nuclear differentiation antigen)
- MPEG1 (macrophage expressed 1)
- MS4A6A (membrane spanning 4-domains A6A)
- RP11-365O16.3
- SPI1 (Spi-1 proto-oncogene)
- TREM1 (triggering receptor expressed on myeloid cells 1)

Cell type: M.dcs, NA
Papers: Intra-and Inter-cellular Rewiring of Human Colon during Uicerative Colitis
